Organism: Drosophila melanogaster
Source: FlyBase phenotype annotations (phenotypic class, or the anatomical structure affected)

Genes whose perturbation gives this phenotype (1):
- numb (numb): numb<1> PMID:9428422

Phenotype: abdominal 6 ventral adult muscle precursor cell
Any abdominal ventral adult muscle precursor cell (FBbt:00003251) that is part of some abdominal segment 6 (FBbt:00000027).
Identifier: FBbt:00003257
Synonyms: ventral adult muscle precursor cluster abdominal 6
Parent terms: is a abdominal ventral adult muscle precursor cell; part of abdominal segment 6
